SM2L.aa
Caenorhabditis elegans, WormBase anatomy annotations

post-embryonic cell of pedigree SM2L.aa

Identifier: WBbt:0007313
Parent terms: is a post-embryonic cell

Genes expressed here (1):
- dig-1 (Mesocentin): WBPaper00028377
